rRNA (adenine-N1-)-methyltransferase activity
Aspergillus nidulans FGSC A4, Gene Ontology annotations

Catalysis of the reaction: S-adenosyl-L-methionine + adenine(645) in 25S rRNA = S-adenosyl-L-homocysteine + N(1)-methyladenine(645) in 25S rRNA.

Identifier: GO:0106142
Parent terms: is a rRNA (adenine) methyltransferase activity
Aspect: molecular function
Evidence codes: IBA biological aspect of ancestor

Genes annotated directly (1):
- ANIA_05871 (25S rRNA (adenine645-N1)-methyltransferase): enables, IBA
